Gene set: HPSE
Species: Homo sapiens
Database: Harmonizome dataset Pathway Commons Protein-Protein Interactions
Description: heparanase. Heparan sulfate proteoglycans are major components of the basement membrane and extracellular matrix. The protein encoded by this gene is an enzyme that cleaves heparan sulfate proteoglycans to permit cell movement through remodeling of the extracellular matrix. In addition, this cleavage can release bioactive molecules from the extracellular matrix. Several transcript variants encoding different isoforms have been found for this gene. [provided by RefSeq, Sep 2011] (NCBI Entrez Gene Database, 10855)
Link: http://www.ncbi.nlm.nih.gov/gene/10855
Set type: interacting protein
Association: protein-protein associations from low-throughput or high-throughput protein-protein interaction data
Measurement: association by data aggregation

Genes (499):
LAMA5 GEMIN5 HSPG2 EIF3M DDX1 FBL PRRC2C SLC3A2 POLR2B RPS14 DARS1 RPL6 RARS1 MRPS7 SYMPK POLR1A RBM3 MARK2 FXR1 AKAP1 SNRNP70 EIF2S1 MCM3 BCLAF1 RPL18
DIS3 CPSF1 XAB2 ZCCHC8 RPS15A SRSF4 RPL4 ILF3 RPL35 RPS3 ATP5PD CRYBG1 DPY30 MAGT1 LAD1 HNRNPA2B1 EFTUD2 SNRPD1 SNRPD2 MRPS17 BCAS2 FUBP3 HNRNPM POLR1C C19orf53
TOP1 CSTF1 RPS9 RPS10 SF3B4 UFL1 RPL32 RPL23A PPIG EIF2S3 PTBP1 UTP3 U2AF2 TSLIG3B CPT1A PATL1 HNRNPH1 KPNA2 RPS2 AIMP2 PRPF31 MRPS9 MRPL18 S100A10 CSTF2
FAM120A PCBP2 SUB1 HP1BP3 ZNF787 C1QBP POLR2C HNRNPUL2 PPP1R10 PARP1 MTREX ATAD3A RPS27 RPS17 DDOST DDX56 DHCR24 HSD17B4 FCF1 SND1 ATXN2L BYSL MED1 RPL36 MOGS
POLR3C EPB41L1 LARP1 GTF2I YBX1 USP39 HADHB AKAP8 RPS18 RBMX ALYREF NUDT21 TMEM214 XRCC5 RPS12 RPL17 SRSF2 EIF3L DDX21 FIP1L1 EPRS1 PABPC1 TFB2M PSPC1 NOP14
SREK1 SF3B2 TFAM SLC27A2 HNRNPA1 TRMT61A FAR1 RPL15 DDX28 CDC5L EIF3B PCBP1 PES1 RPS26 TIAL1 DDX5 DDRGK1 RPSA SRP14 HSPA8 ASPH DAP3 DAZAP1 DDX54 EIF3K
DHX9 TOE1 XRN2 DDX47 SYNE1 EIF4B POLR2D GTF3C5 MRPL41 RPS25 LSM14A TUFM NOP56 ESF1 TDRD5 U2AF1 SDC3 PRPF6 GPC3 SNRPA1 HNRNPF PARN TRMT6 LDHB DKC1
NCAPD3 KHDRBS1 CKAP5 RBM14 U2SURP TOX4 MCM4 ATP5F1C EIF3E SLTM GPC1 LARS1 QARS HNRNPA0 SNRPB2 CAMK2G GNL2 EIF3A RPS4X RPL26L1 RECQL RPL19 RPS29 ACLY CKAP4
CSTF3 DDX18 SF3A3 DNAJC9 POLR1G IGF2BP2 ZC3H14 LSM3 EIF3C GRWD1 MRPL12 NUFIP2 DDX50 GNL3 MGME1 RPS13 HNRNPC TRIM29 HNRNPD NOP53 SF3B1 TRMT112 MRPL16 KARS1 MRPS28
PRMT1 MRPL11 IGF2BP3 RBM15 SFPQ PRPF4 GPC5 STRAP RSL1D1 UTP23 HNRNPK SRP9 FGFBP1 CIRBP COLGALT1 TRIM25 ESYT1 MAP4 RPS6 RPL5 EXOSC5 PLEC FUBP1 RBM26 CNP
MRPS23 NOA1 CELF1 NUCLEOLIN NOC2L TMEM109 RBM39 NONO POLRMT CAVIN3 HACD3 NOP16 TARS2 RFC4 MPHOSPH10 SEPTIN9 PTBP3 RPL31 DHX15 LSM7 HNRNPH3 MRPL15 MRPS18B EXOSC4 GPC6
RPN1 EIF3H GPATCH4 SNRPC HNRNPH2 RPS15 CTCF NOC3L SRPRB PRPF19 DECR1 LSM6 PUM3 RPS7 MRPS15 RPL3 RPLP2 NAA38 HARS2 PTCD3 HSPA9 MRPS12 GPC2 SRSF11 THRAP3
RPL27 RPL24 TP53 TUBB RPS28 G3BP1 SART1 H1-5 PRPF3 NIPSNAP1 CSDE1 RPL26 BMS1 TARDBP RPL27A EMG1 DDX17 MATR3 SRSF3 TRIM28 LSM2 HNRNPA3 SLC1A3 HEXIM1 SDC2
EIF3I PUS1 HSPA1B EIF3G DBR1 RPL10 KCTD12 MRPS35 SDC1 PUF60 RPS8 DDX3X UBA52 HDLBP ANXA2 HNRNPL TJP1 MCM5 PNO1 FMR1 PLOD3 POLD1 CTNND1 CDC42 CPSF7
EEF1E1 SF3A1 PRPF8 RPS24 ZNF326 POP1 HADHA H1-3 LRPPRC NUSAP1 SSBP1 CCAR1 LYAR SNRPD3 MRPS27 COL17A1 RPL23 LRRC59 MRPS2 MRPS34 SYNCRIP EIF3D RTCB RPL36A SF3B3
PRKDC RPL8 MICU2 RARS2 MYBBP1A NELFB NOM1 PABPN1 ZCCHC3 LIG3 AIMP1 DDX23 HNRNPR NAP1L1 YWHAE POLR2A NSUN2 CNBP SDC4 HNRNPU POLDIP3 SLC25A3 H4C6 SOX15 SMARCC1
POLR2H PLCD3 H1-2 ZFP91 CPSF2 GTF3C4 DDX6 SDAD1 KPNB1 SPATS2L SEPTIN7 SGPL1 IQGAP1 EIF4G1 CAVIN1 RPL38 H1-10 RBM42 MRPS31 EIF3F NARS1 IARS1 EHHADH MTDH YBX3
RPS3A RPS11 ESYT2 ATP5F1D ATP5F1A SNRNP200 DDX27 G3BP2 ILF2 FUS ELAVL1 HNRNPAB IFI16 MRPS26 PNPLA6 SLIRP LDHA CHTF18 TMPO EWSR1 RPS23 ZC3H4 XRCC6 LARP4 USP10
GTF3C1 NAT10 AGRN TAF15 MRPL40 RBM19 DNAJC13 SRSF6 SERBP1 GTF3C2 PLRG1 POLR2E CAPRIN1 PPP1CA MARS1 UTP14A GPC4 SHMT2 RPS19BP1 MRPS18C RTRAF SSB CHERP PKP3 SSR4
FASTKD2 CPSF6 NOP9 SRSF1 KHSRP PLK1 RBM27 RPL22 CCDC86 RPL7A ZC3HAV1 DHX16 EXOSC6 MRM1 TSR1 NOC4L RPL21 GTPBP10 CDKN2AIP HNRNPDL RRP12 NXF1 MRPS14 EIF4H
